AADN04016542.1
Gallus gallus, miEAA, miRBase Chromosomes mature

microRNAs (2):
- gga-miR-129-3p
- gga-miR-129-5p
